Gene set: Monoatomic Ion Channel Complex (GO:0034702)
Species: Homo sapiens
Database: Enrichr library GO Cellular Component 2026
Set type: genes annotated to a Gene Ontology cellular component
Resource: http://www.geneontology.org/

Genes (40):
ANO6, BEST1, BEST2, CHRFAM7A, CHRNA1, CHRNA10, CHRNA2, CHRNA3, CHRNA4, CHRNA5, CHRNA6, CHRNA7, CHRNA9, CHRNB1, CHRNB2, CHRNB3, CHRNB4, CHRND, CHRNE, CHRNG, CLCN7, GRID2, KCNQ1, LRRC8A, LRRC8B,
LRRC8C, LRRC8D, LRRC8E, PKD1, PKD1L3, PKD2, SHISA9, STXBP5, TRPC1, TRPC3, TRPC4, TRPC5, TRPC6, TRPC7, UNC80
